GO term: fructose-6-phosphate binding
Species: Sus scrofa
Database: Gene Ontology annotations
Description: Binding to fructose 6-phosphate.
Identifier: GO:0070095
Synonyms: fructose 6-phosphate binding
Parent terms: is a anion binding; is a carbohydrate derivative binding
Aspect: molecular function
Evidence codes: IBA biological aspect of ancestor

Genes annotated directly: enables, IBA (4):
GCKR, PFKL, PFKM, PFKP
